Organism: Homo sapiens
Source: Enrichr library PheWeb 2019
Set type: genes mapped to variants associated with a trait
Resource: http://pheweb.sph.umich.edu/

Genes (25):
- ACYP2 (acylphosphatase 2)
- ANO9 (anoctamin 9)
- BUD13 (BUD13 spliceosome associated protein)
- CD180 (CD180 molecule)
- CIAO3 (cytosolic iron-sulfur assembly component 3)
- FAM241A (family with sequence similarity 241 member A)
- GCNT3 (glucosaminyl (N-acetyl) transferase 3, mucin type)
- HIPK2 (homeodomain interacting protein kinase 2)
- HOXA1 (homeobox A1)
- KCND1 (potassium voltage-gated channel subfamily D member 1)
- LRRC28 (leucine rich repeat containing 28)
- PCDH7 (protocadherin 7)
- PHRF1 (PHD and ring finger domains 1)
- POLA2 (DNA polymerase alpha 2, accessory subunit)
- POLR1F (RNA polymerase I subunit F)
- PTDSS2 (phosphatidylserine synthase 2)
- PTPRD (protein tyrosine phosphatase receptor type D)
- RAPGEF5 (Rap guanine nucleotide exchange factor 5)
- RNH1 (ribonuclease/angiogenin inhibitor 1)
- SKAP2 (src kinase associated phosphoprotein 2)
- SLC13A5 (solute carrier family 13 member 5)
- ST6GALNAC5 (ST6 N-acetylgalactosaminide alpha-2,6-sialyltransferase 5)
- SYN3 (synapsin III)
- TBXAS1 (thromboxane A synthase 1)
- TPK1 (thiamin pyrophosphokinase 1)

Set: Type 2 diabetes with neurological manifestations
